# D-malate dehydrogenase (decarboxylating) (NAD+) activity

Organism: Escherichia coli K-12
Source: Gene Ontology annotations
Aspect: molecular function
Evidence codes: IDA direct assay; IEA electronic annotation

Catalysis of the reaction: (R)-malate + NAD+ = CO2 + NADH + pyruvate.

Genes annotated directly (1):
- dmlA (D-malate/3-isopropylmalate dehydrogenase (decarboxylating)): enables, IDA PMID:17088549; IDA PMID:20233924; IDA PMID:25160617; IEA

Identifier: GO:0046553
Parent terms: is a malate dehydrogenase activity; is a oxidoreductase activity, acting on the CH-OH group of donors, NAD or NADP as acceptor
